GOBP_LYSOSOMAL_LUMEN_PH_ELEVATION
Mus musculus, MSigDB 2026.2.Mm, GO biological process

lysosomal lumen pH elevation

Exact source: GO:0035752

Members (7):
- Cln3 (CLN3 lysosomal/endosomal transmembrane protein, battenin)
- Lamp1 (lysosomal-associated membrane protein 1)
- Lamp2 (lysosomal-associated membrane protein 2)
- Oca2 (oculocutaneous albinism II)
- Slc45a2 (solute carrier family 45, member 2)
- Slc7a11 (solute carrier family 7 (cationic amino acid transporter, y+ system), member 11)
- Tmem175 (transmembrane protein 175)
